# negative regulation of parkin-mediated stimulation of mitophagy in response to mitochondrial depolarization (GO:1905090)

Organism: Mus musculus
Source: miEAA, GO Annotations indirect mature

microRNAs (1):
mmu-miR-15a-5p
